# negative regulation of macroautophagy

Organism: Sus scrofa
Source: Gene Ontology annotations
Aspect: biological process
Evidence codes: IBA biological aspect of ancestor; IEA electronic annotation

Any process that stops, prevents, or reduces the frequency, rate or extent of macroautophagy.

Genes annotated directly (1):
- MTOR (mechanistic target of rapamycin kinase): involved in, IBA

Genes annotated directly: involved in, IEA (6):
LZTS1, PINK1, SMCR8, NRBP2, USP36, LRRK2

Further genes annotated to more specific terms (14):
CLEC16A FEZ1 FEZ2 HDAC6 HTRA2 MTM1 NUPR1 PHF23 PPTC7 TMEM39A TSPO UBQLN4 USP30 VPS13C

Identifier: GO:0016242
Synonyms: down regulation of macroautophagy; down-regulation of macroautophagy; downregulation of macroautophagy; negative regulation of starvation-induced autophagy
Parent terms: is a negative regulation of autophagy; is a regulation of macroautophagy
Regulates: negatively regulates macroautophagy
Child terms with annotated genes: negative regulation of autophagosome maturation (4); negative regulation of mitophagy (6); negative regulation of autophagosome assembly (9); negative regulation of aggrephagy (1)
